Organism: Xenopus laevis
Source: Xenbase phenotype annotations

Genes whose perturbation gives this phenotype (2):
- apln.L (apelin L homeolog): mRNA injection PMID:17412318; morpholino injection PMID:17412318
- apln.S (apelin S homeolog): mRNA injection PMID:17412318; morpholino injection PMID:17412318

Phenotype: abnormal development of intersomitic vessel
An abnormal development of the intersomitic vessel.
Identifier: XPO:0132833
